Transcription factor: ZNF35 (zinc finger protein 35)
Species: Homo sapiens
Database: ChEA3 tissue library, osteoblast
Content: genes co-expressed with the factor in samples of this tissue

Co-expressed genes (300):
C3orf38 SHQ1 SHLD2 NANP CDC42 SPRTN DDX31 ZNF551 HDX CHUK SRFBP1 TTC5 PRMT3 OXNAD1 PPP4R1 ABCE1 ZNF649 ZDHHC13 NOL10 RNGTT ARMC1 NCOA4 ZIK1 HSF2 URB2
GDI2 TTC27 ALKBH3 FASTKD2 FBXO4 TADA1 ZNF799 POLR1B NARS2 POLR1F ACTR5 AAGAB MCPH1 TBCE ZNF670 EIF2B3 FASTKD3 ATE1 GTF3C4 CTPS2 NHEJ1 PWP1 MTFR1 IPO5 NSFP1
DOLPP1 ZBTB6 PGBD1 ZNF184 KPNA1 INTS7 DIMT1 KANSL2 DDX52 PDCL XPO5 AGTPBP1 FH ZNF749 STK26 TASP1 MIER3 HEATR3 IPO11 TMEM183A MTMR6 WRN G3BP1 WDR75 SIRAL1
ABHD17B ZBTB42 GFM1 ZNF256 AAR2 ASNSD1 MEMO1 PANK3 ZNF410 INTS14 PSMD1 GEMIN5 ZNF627 SHLD3 CIAPIN1 SNX4 NUP133 LSG1 CCDC134 ACTR8 SLC25A13 ZW10 ALG8 LGALSL PCCB
WDR36 HBS1L EIF2S1 CLASP2 PLEKHF2 NOL11 NCBP1 COMMD3-BMI1 MTREX MED17 FOXN2 OBI1 NOC3L RMC1 AIMP2 RPRD1A SETMAR ZNF614 ZNF564 AQR RPUSD2 TOPORS CDC42SE2 DDX10 HSPA8
PLRG1 PINX1 MAPRE1 WDR3 ANXA7 CDC23 RPAP3 ACTR1A ZNF416 POLR3C ATL2 CUL2 DYNC1LI1 PPP1R8 UTP15 NONO PARG COIL COMMD10 ARPP19 GTF3C2 NSUN4 MARS2 TYW2 PALD1
GTF3C3 DDX20 IFT52 OSBPL11 ARHGAP42 ZNF485 OGFOD1 WDR25 MIS12 BTF3L4 NDUFS1 MRPS31P4 JADE3 MED21 MEAF6 BEND3 THAP9 AMD1 ZNF552 TMLHE DHX57 PHF6 UBR1 TAF2 DDX21
ZNF823 DHX8 TIMM10B OSGEPL1 MAPK8IP1 COPB1 LANCL2 TEX10 RDH11 NKRF UBA2 BZW2 LARS2 AFG3L2 GNL3 SLC25A32 EAF1 HMGCR SRP72 ACACA NUDCD1 C1orf74 RBM45 API5 LYPLA1
ZNF613 PTDSS1 CTDSPL2 ING3 RP11-15H20.8 GSC ABRAXAS2 DYNC1I2 PUS7 TGS1 ORC5 POLR1E IFIT5 GLUD1 NAF1 RTCB KIF2A TSN ANKRD49 RIOX1 MOCS1 LRRC20 SLC25A15 PRKAR2A MED27
TTC33 VPS35 DDI2 ZBTB33 NUFIP1 VCP GLCE SNX11 PALB2 TP53RK LAPTM4B RCL1 ABCF2 PRORP SNRNP40 GLMN ACOX3 NSUN3 CNOT2 OPA1 NUP98 NDUFAF5 SETD3 MTCH2 NMD3
SEC22A ZNF586 IMPA1 C5orf22 CAPRIN1 FARS2 UTP20 XRCC5 MCTS2 NIPSNAP2 RANBP6 LRPPRC ZBTB9 CCDC117 RBBP5 RBMXL1 PPP6C PALM2AKAP2 NAA15 COMMD2 TUBA1A WNK3 KTI12 DHX9 DLAT
SOAT1 SINHCAF DCAF12 SMG8 BRF2 ZSCAN12 GPD1L AC092835.2 CRNKL1 XPO4 DARS2 CLPB PLS3 SEH1L KARS1 RAMAC SLC18A2 TRMO USP13 SRBD1 NUP88 ANAPC1 TOMM70 CMTM6 TATDN2P2
